Organism: Homo sapiens
Source: ChEA3, Enrichr query co-occurrence library
Content: the 300 genes that most often appear with the factor in gene lists submitted for enrichment analysis

Co-occurring genes (296):
ZIC2, EOMES, OTX2, GATA3, EBF3, CYP26A1, CXCR4, PAX6, ZIC1, MEIS1, EGR1, SOX9, SOX2, LHX2, LHX5, AURKB, EN2, CACNA1A, GATA4, CBLN1, PDGFRA, IRX3, GATA6, EPHA4, SOX17,
FOXC1, MEIS2, IRX2, BHLHE40, EBF2, PITX2, ONECUT2, PXDN, PCDH7, CCND1, FOS, OTX1, ADM, CADM1, WNT5A, IGFBP3, POU3F3, SHOX2, MSX1, DLK1, HOOK2, COL1A1, PAX3, NEUROD1, GAD1,
SLC6A2, SFRP1, BMP7, SIX1, POU3F1, FOXA2, SP5, NR2F1, PAX2, NCOA3, NR2F2, ZIC5, LPAR1, ENC1, DLEC1, NTN1, BCL11A, TFAP2A, BMP2, FST, TBX2, CYP1B1, EN1, LEF1, CASZ1,
EBF1, PROX1, FOXC2, DUSP6, UNCX, FZD2, PAX5, TINAGL1, FZD9, RGMA, MN1, GBX2, ID3, FOXA1, ISL1, ZIC3, EMX2, SMIM29, NEFL, BCL11B, SOX11, MAFB, VCAN, POU3F2, TNC,
CRABP1, ESRRG, SLIT2, SERPINE2, RPRM, FOXQ1, NR4A2, PLXNA2, PAX7, SEMA6A, OSER1, ID2, TWIST1, SP8, PTP4A3, CDKN1A, IGFBP5, NFIB, TENM4, HOXB2, CCND2, FOXB1, MECOM, MSX2, STMN2,
IRX5, GRIK3, LHFPL3, SALL1, ALDH1A2, PCDH10, CYP26B1, NPTX1, NRP1, SHISA2, LRIG1, EFNB2, FZR1, TFAP2B, LMX1B, ID1, HHAT, MRTFA, COL4A1, FZD7, SALL3, DUSP5, HOOK1, CHD6, CELSR1,
ID4, CDH2, SOX4, POU4F1, SFRP2, DDIT4, MEF2C, CAMK2N1, RORA, COL4A2, DLL1, CNTNAP2, IRX1, JAG1, SERPINB8, LHX9, IGFBP2, NELL2, VIM, BDNF, TBX3, PLPPR3, DUSP4, PCDH8, CXXC1,
HAND2, GJA1, HNF1B, NPPC, HEY1, STC2, PMAIP1, DKK1, FLRT3, NFIA, SIX3, NGFR, NR2E1, CCN2, HOXB9, FLRT2, TGFBI, PCDH17, ACKR3, DLX1, ZFHX4, HOXA5, PRDM1, EGR2, TGFB2,
CELF4, SPRY4, CUX2, ZFHX3, HMGA2, EDNRB, LRATD2, INSM1, CCN1, EMX1, HAS2, FN1, PBX1, SGK1, BTG2, NEUROG2, DMRTA2, GATA2, ONECUT1, TBX15, PAPPA, DLX5, ATF3, HAND1, TCF7L2,
DLX2, BARHL2, KDR, LOXL2, TXNIP, NOG, KIF1A, JUN, PRDM16, RARB, EPHB3, ALX4, PHLDA1, LINGO1, ZIC4, HOXB5, RUNX1, RELN, CXCL12, COL18A1, NEFM, VGF, HHEX, KIT, PCDHB16,
ZEB2, PRICKLE1, COL23A1, FRZB, CREB3L1, KCNMA1, IGSF21, CADPS2, TRPM2, FOXG1, CACNA1B, FZD8, DDR2, HOXA9, MLF2, ANK1, COL13A1, LGALS12, CDH6, WNT7B, CLDN11, SHH, LIPG, COLEC11, WT1,
PKDCC, KIF26B, EVX1, NUAK1, MYC, SALL4, SOX1, EGR3, THBS1, FRAS1, LGALSL, HLX, CLDN3, CAMK2B, BAMBI, INHBB, HOXB6, RIPOR2, SIM2, HOXA7, ELAVL2

Transcription factor: LHX1 (LIM homeobox 1)
